# protein-disulfide reductase (glutathione) activity

Organism: Xenopus laevis
Source: Gene Ontology annotations
Aspect: molecular function
Evidence codes: IEA electronic annotation

Catalysis of the reaction: 2 glutathione + protein-disulfide = glutathione disulfide+ protein-dithiol.

Genes annotated directly (3):
- dnajc10.S (DnaJ heat shock protein family (Hsp40) member C10 S homeolog): enables, IEA
- txndc12.L (thioredoxin domain containing 12 (endoplasmic reticulum) L homeolog): enables, IEA
- txndc12.S (thioredoxin domain containing 12 (endoplasmic reticulum) S homeolog): enables, IEA

Identifier: GO:0019153
Synonyms: protein-disulphide reductase (glutathione) activity
Parent terms: is a protein-disulfide reductase activity; is a oxidoreductase activity, acting on a sulfur group of donors, disulfide as acceptor
